Set: PMC10235438-mmc1.pdf-11-SRF SRF
Species: Homo sapiens
Database: Enrichr library Rummagene transcription factors
Study: PMC10235438
Set type: gene sets mined from supplementary tables of open-access papers
Resource: https://rummagene.com/

Genes (15):
- SRY (sex determining region Y)
- FEV (FEV transcription factor, ETS family member)
- ELK4 (ETS transcription factor ELK4)
- CREB1 (cAMP responsive element binding protein 1)
- ELF5 (E74 like ETS transcription factor 5)
- GABPA (GA binding protein transcription factor subunit alpha)
- STAT1 (signal transducer and activator of transcription 1)
- NFATC2 (nuclear factor of activated T cells 2)
- IRF1 (interferon regulatory factor 1)
- CEBPA (CCAAT enhancer binding protein alpha)
- TBP (TATA-box binding protein)
- SPI1 (Spi-1 proto-oncogene)
- IRF2 (interferon regulatory factor 2)
- MEF2A (myocyte enhancer factor 2A)
- ARID3A (AT-rich interaction domain 3A)
